Organism: Mus musculus
Source: Gene Ontology annotations
Aspect: biological process
Evidence codes: IBA biological aspect of ancestor; IDA direct assay; IEA electronic annotation; IMP mutant phenotype; ISO sequence orthology

Genes annotated directly (5):
- Amd2 (S-adenosylmethionine decarboxylase 2): involved in, IEA; IBA; ISO
- Amd1 (S-adenosylmethionine decarboxylase 1): involved in, IDA PMID:16153183; IMP PMID:22391449; IEA; IBA; 1 more
- Srm (spermidine synthase): involved in, IMP PMID:21809076
- Sms: involved in, IMP PMID:15459188; IMP PMID:21809076; IEA; IBA
- Odc1 (ornithine decarboxylase, structural 1): involved in, IMP PMID:21809076; IMP PMID:6796085

GO term: spermine biosynthetic process
The chemical reactions and pathways resulting in the formation of spermine, a polybasic amine found in human sperm, in ribosomes and in some viruses and involved in nucleic acid packaging.
Identifier: GO:0006597
Synonyms: spermine anabolism; spermine biosynthesis; spermine formation; spermine synthesis
Parent terms: is a polyamine biosynthetic process; is a spermine metabolic process
